Kinome_436
Homo sapiens, DSigDB

Evidence: kinase inhibitor profiling, Roche panel

Targets (5):
- KDR (kinase insert domain receptor): Ki 5.01187 nM
- AURKB (aurora kinase B): Ki 3.98107 nM
- CSF1R (colony stimulating factor 1 receptor): Ki 10.0 nM
- FLT1 (fms related receptor tyrosine kinase 1): Ki 1.25893 nM
- FLT3 (fms related receptor tyrosine kinase 3): Ki 3.98107 nM
